# OVISE

Organism: Homo sapiens
Source: Harmonizome dataset CCLE Cell Line Gene Expression Profiles
Set type: cell line
Association: gene-cell line associations by differential expression of gene across cell lines
Measurement: gene expression by microarray

Human ovarian carcinoma cell line from clear cell adenocarcinoma. (BRENDA Tissue and Enzyme Source Ontology, BTO_0003498)

High expression (355):
CALB1, CILP, SLCO1A2, KRT24, EPB41L5, TMEM185B, LY6S-AS1, CPM, SLC12A3, DPPA2, DDX18, TMEM177, PAQR7, CCDC93, SLC35F5, PORCN, INSIG2, PTPN4, NID2, SNX2, C2orf76, CIB4, TM4SF18, CEACAM19, TSN,
DBI, CEACAM3, ZDHHC7, CP, CAPN12, NLRP2, CYS1, TXNDC12, RBKS, FEM1C, NIFK, MRPL33, KCNK3, SCGB2A1, CLDN16, LITAF, RXFP1, PKNOX1, WNT7A, PREX2, CFAP43, SLC39A10, CYP4A11, EPS8L1, RNF13,
NME5, KNDC1, TEX38, UXS1, CFAP47, AIF1L, ANKRD33, EFR3A, HOOK2, RALB, P2RY6, GPR27, RGL3, RAB24, GLOD5, CFAP96, VTCN1, PCSK5, SLC25A16, ARMC3, ASRGL1, TRHDE, MYADM, FILIP1, CFAP54,
EID2, SLC10A2, YIF1B, ZNF565, DAPK1, SLC19A3, SLC16A5, EIF3K, CDR2L, DYNC2LI1, NEURL1, LCN12, TSPAN15, HEXIM1, ACVR1B, HPSE, MOGAT1, MPC1, DKFZP434A062, C3orf36, NAALADL2, PRRG1, KLK3, HM13, ZNF823,
TLCD1, PVR, KCNG3, MADCAM1, TBCB, PADI1, LRATD2, KCNG2, LAMC1, KAT2A, LOC100505776, KIAA0513, TMEM205, VPS41, PAK4, NEK11, MARVELD3, CATSPERG, SLC26A2, TNFAIP1, SYT14, KLK2, CLPX, ZNF146, SCN7A,
SUPT7L, ZNF558, NOSIP, RPS16, ZBBX, MDM2, TSGA10, LINC00320, TPH2, MRPS12, MACROD2, S100A7A, BTC, PTH1R, CFAP221, COL25A1, PTPRR, ELOF1, ZNF780A, GCM1, EEIG1, CNGB1, CLINT1, SLC25A30, HYDIN,
CPNE8, CDC50A, KLK8, PRODH, RIMKLB, RHPN2, PSMD8, KASH5, MICB, PURG, ZBTB10, ZNF317, LOC100652931, FAM215A, TMED9, GUCA1C, CACNG6, ZNF420, CCDC198, CFAP91, OSBPL11, PPP1R14A, LEFTY1, DENR, PLAAT4,
APOM, LOC100505978, GDA, UCA1, PAX8, EGLN1, FOLR1, DNAJB13, FBXO17, GALNT11, TOB1, PP14571, STAT3, SLC6A13, SPON1, PSMC4, DPP4, EDA, ZNF75D, PGBD5, DNASE2, CCDC47, PAF1, TMEM68, NOS1,
LOC100507534, DDX52, CNGA1, MORN3, INSL3, ACE2, CLEC4E, GPRC5C, CTH, WDR88, MED29, MYL12A, LOC100505650, OGDHL, ECH1, PDE9A, MIXL1, TRIR, GCNT3, NCOA3, TRIAP1, CLSTN1, DNAI4, DPY19L4, SPP1,
BCO1, LIX1, GDPD1, KCNJ2, ZNF471, UBE2D2, NT5C2, TMEM266, ITPKC, WSB1, SYNE2, ADCY5, DDX42, CER1, ANKRD33B, FBL, SFTA2, OBP2B, SLC44A2, S100A1, FBXO8, IFT20, EMILIN3, CNIH4, ZNF875,
CERT1, MAG, RNF170, LINC00113, C19orf18, C2CD4A, GPR15LG, SAMD4B, ELOVL7, MATN3, PIK3C2A, SLC60A2, DSCAML1, PLEKHG2, TIMM50, PRR23E, GNG13, RSPH1, NAPSA, CCNE1, ZNF607, COASY, PRDM6, MECOM, MYOM1,
IL6, SSH2, CCDC70, BLTP2, ZHX3, NUPR1, KCNJ16, SPATC1, KLK13, TOB2, NFKBIB, DEFB124, TLE1, ARK2N, POLR2I, GPR143, LOC100506498, DAPK1-IT1, SPINT2, FGD4, LOC100287576, GRIN2D, CDC37, RAPSN, ANKRD13C,
BABAM2, CKS2, MTFR1, TXNDC9, COL18A1, BBOF1, TMEM52B, SERPINA4, KANK3, SCIN, LINC00472, RABAC1, HS1BP3, CDKN2AIP, FOLR3, CLNK, R3HDM4, FRMD8P1, UNC5A, ISOC2, CEP44, KRTDAP, AOC3, PTPRM, WDR47,
VPS26A, NR5A2, LOC148696, MFAP5, CRYM, IL12A, IVNS1ABP, KLHL13, LOC400655, CCNYL1, FGF18, SYNDIG1L, CAPN14, PRELID1, CA2, BRWD3, SEMA4A, EDAR, UNC119, ITM2B, ARHGEF38, PIK3R1, SMOC2, MCMDC2, ALPG,
CLASP1, AP1M2, MMP7, PECR, ENTPD7

Low expression (226):
RFC1 BAZ1B TMEM147 SLC7A6 DENND4A FANCF ARHGDIA RRP36 PAH BRD9 CDADC1 TMEM60 PGS1 ARID1A TRIM65 PHF19 POLR1HASP POT1 WNT8A TLR7 ST7-AS1 CBFB USH2A PLP2 DCUN1D2
GABPB1 LPAR4 NFATC3 BLOC1S6 KIF15 ZZEF1 RAD1 TMEM126A KL ENTREP3 TYW2 ATP8B4 RETN CNTRL TLE5 TBC1D7 ZBTB35 EYA1 CSTF2T ATP5MF TMPRSS15 ATF2 LOC100130452 PEX11B TIPIN
WDR70 QDPR CENPC C2CD2L CCDC91 ADNP PI4KB MTLN FN3KRP THYN1 EXOSC9 SPEN WDR76 BUD13 FASTKD3 MKRN1 KLHL20 NNT UBL7 LIN54 NARF OPN3 OTULIN HIRIP3 NCBP3
RSBN1L RIMOC1 NUMA1 C5orf22 LOC441179 INTS4 LOC100506999 MMUT IFNA8 LRRC55 WNT1 FANCE ALYREF RUSC1 LRCH1 RPTOR PNPLA8 NR2C2 EXOC3 TENT4A DUSP19 MTMR12 VPS45 RPAIN PCGEM1
LOC100133039 NME3 BCL7B MED10 YWHAH-AS1 MAP2K1 PRPSAP2 BORCS5 CPSF4 RNF166 OSBPL8 RANGRF STRIP2 ZKSCAN3 DLD SLC35C1 LYPLAL1 ZNF385D C16orf54 NSD2 MRFAP1L1 CDCA7L USP4 MAP2K5 POLR3GL
FOXK2 CCDC15 TMEM138 ELP5 ENO3 KATNA1 PPP3R1 NMRAL1 ATRIP ZNF655 CRYBA1 MUC13 PEX5L RAB8B MKLN1 EPYC C1orf216 SIAH1 EED TMEM200A RAP1GDS1 SPATS2 ZKSCAN5 OGFOD3 TKFC
METTL14 FLOT1 TSHZ1 ZNF22-AS1 CD320 SLC35A4 APH1B POLR2G GLTPD2 CENPW KIAA0087 INTS3 ARPC4 ZSCAN29 NIPBL C7 B3GAT3 KIAA0586 ZNF451 TAF6 LMTK2 LRRC40 PIGT ABCA8 LOC728175
NCOR1 RMI2 LOC100289098 MIS12 PRC1 C22orf39 ARHGAP11A KBTBD6 SUB1 ABHD14A TTLL11 PRR9 MORC2 PSME3IP1 COG5 DBF4 MRPL36 DDB1 MRPS11 SENP1 ZNF513 KIF14 MEPCE PREP RMDN3
ACD ANKRD39 HPF1 ZBTB3 RASSF1 EXTL2 COL22A1 KMT5A NDUFV1 ATPSCKMT LOC151174 PPP6R3 VPS50 SMUG1 GTPBP10 KLHL21 ELOVL6 LRRC71 PCDH10 EML3 TRIM63 FOXM1 LOC283588 PDS5B FHOD1
PTGR3
